Organism: Danio rerio
Source: Alliance of Genome Resources disease annotations
Evidence codes: IEA electronic annotation

Associated genes (2):
- slc29a1a (solute carrier family 29 member 1a): implicated via orthology, IEA based on Slc29a1 (Mmu)
- slc29a1b (solute carrier family 29 member 1b): implicated via orthology, IEA based on Slc29a1 (Mmu)

Disease: diffuse idiopathic skeletal hyperostosis
A calcinosis that is the calcification or a bony hardening of ligaments in areas where they attach to your spine.
Identifier: DOID:6652
Synonyms: ankylosing vertebral hyperostosis with tylosis; DISH; disseminated idiopathic skeletal hyperostosis; Forestier's Disease; Forestier disease; Forestier Rotes disease
Parent terms: is a calcinosis; is a hyperostosis; is a Spinal Osteophytosis
